Set: AGS
Species: Homo sapiens
Database: Harmonizome dataset Sanger Dependency Map Cancer Cell Line Proteomics
Link: https://cellmodelpassports.sanger.ac.uk/passports/SIDM00850
Set type: cell line
Association: gene-cell line associations by differential expression of genes across cell lines
Measurement: protein expression by mass spectrometry

Higher abundance (99):
- ACOT9 (acyl-CoA thioesterase 9)
- ACTR8 (actin related protein 8)
- AGRN (agrin)
- ALDH3A2 (aldehyde dehydrogenase 3 family member A2)
- ANKHD1 (ankyrin repeat and KH domain containing 1)
- ATL2 (atlastin GTPase 2)
- ATP11A (ATPase phospholipid transporting 11A)
- BCAT2 (branched chain amino acid transaminase 2)
- BSG (basigin (Ok blood group))
- CLPTM1 (CLPTM1 regulator of GABA type A receptor forward trafficking)
- COX20 (cytochrome c oxidase assembly factor COX20)
- CST1 (cystatin SN)
- CYP2S1 (cytochrome P450 family 2 subfamily S member 1)
- DENND2A (DENN domain containing 2A)
- DHX15 (DEAH-box helicase 15)
- DHX9 (DExH-box helicase 9)
- DNAJC1 (DnaJ heat shock protein family (Hsp40) member C1)
- DNAJC3 (DnaJ heat shock protein family (Hsp40) member C3)
- ERVK3-1 (endogenous retrovirus group K3 member 1)
- FAR1 (fatty acyl-CoA reductase 1)
- GALC (galactosylceramidase)
- GATA6 (GATA binding protein 6)
- GATM (glycine amidinotransferase)
- GBF1 (golgi brefeldin A resistant guanine nucleotide exchange factor 1)
- GLT8D1 (glycosyltransferase 8 domain containing 1)
- GNPAT (glyceronephosphate O-acyltransferase)
- GOLM1 (golgi membrane protein 1)
- GRAMD1A (GRAM domain containing 1A)
- GRIPAP1 (GRIP1 associated protein 1)
- H2AC3P (H2A clustered histone 3, pseudogene)
- HEXB (hexosaminidase subunit beta)
- HS2ST1 (heparan sulfate 2-O-sulfotransferase 1)
- HSD17B4 (hydroxysteroid 17-beta dehydrogenase 4)
- HSP90B1 (heat shock protein 90 beta family member 1)
- JAM3 (junctional adhesion molecule 3)
- KRT80 (keratin 80)
- LAMA5 (laminin subunit alpha 5)
- LAMC1 (laminin subunit gamma 1)
- LGMN (legumain)
- LPCAT4 (lysophosphatidylcholine acyltransferase 4)
- LRPAP1 (LDL receptor related protein associated protein 1)
- LZIC (leucine zipper and CTNNBIP1 domain containing)
- MAD2L2 (mitotic arrest deficient 2 like 2)
- MAGT1 (magnesium transporter 1)
- MAOA (monoamine oxidase A)
- MBOAT7 (membrane bound acylglycerophosphatidylinositol O-acyltransferase MBOAT7)
- MGST2 (microsomal glutathione S-transferase 2)
- MIR513A1 (microRNA 513a-1)
- MPI (mannose phosphate isomerase)
- MRPS21 (mitochondrial ribosomal protein S21)
- MSI1 (musashi RNA binding protein 1)
- MYH14 (myosin heavy chain 14)
- NKAP (NFKB activating protein)
- NOMO1 (NODAL modulator 1)
- NUF2 (NUF2 component of NDC80 kinetochore complex)
- NUP205 (nucleoporin 205)
- OSBPL8 (oxysterol binding protein like 8)
- OSTC (oligosaccharyltransferase complex non-catalytic subunit)
- PDIA3 (protein disulfide isomerase family A member 3)
- PDIA4 (protein disulfide isomerase family A member 4)
- PDIA6 (protein disulfide isomerase family A member 6)
- PDXP (pyridoxal phosphatase)
- PHF23 (PHD finger protein 23)
- PI4K2B (phosphatidylinositol 4-kinase type 2 beta)
- PIK3C2A (phosphatidylinositol-4-phosphate 3-kinase catalytic subunit type 2 alpha)
- PLEKHG3 (pleckstrin homology and RhoGEF domain containing G3)
- PTPN13 (protein tyrosine phosphatase non-receptor type 13)
- RAB30 (RAB30, member RAS oncogene family)
- RAP2B (RAP2B, member of RAS oncogene family)
- RBM15B (RNA binding motif protein 15B)
- RIPK1 (receptor interacting serine/threonine kinase 1)
- RPN2 (ribophorin II)
- SCAF1 (SR-related CTD associated factor 1)
- SERPINB2 (serpin family B member 2)
- SGPL1 (sphingosine-1-phosphate lyase 1)
- SIL1 (SIL1 nucleotide exchange factor)
- SLC12A2 (solute carrier family 12 member 2)
- SLC12A4 (solute carrier family 12 member 4)
- SLC16A1 (solute carrier family 16 member 1)
- SLC1A5 (solute carrier family 1 member 5)
- SLC2A1 (solute carrier family 2 member 1)
- SLC6A16 (solute carrier family 6 member 16)
- SNF8 (SNF8 subunit of ESCRT-II)
- SORT1 (sortilin 1)
- SPCS3 (signal peptidase complex subunit 3)
- SPPL2A (signal peptide peptidase like 2A)
- SPTLC1 (serine palmitoyltransferase long chain base subunit 1)
- SPTLC2 (serine palmitoyltransferase long chain base subunit 2)
- SSR4 (signal sequence receptor subunit 4)
- STXBP2 (syntaxin binding protein 2)
- TAF6 (TATA-box binding protein associated factor 6)
- TMC5 (transmembrane channel like 5)
- TMCO1 (transmembrane and coiled-coil domains 1)
- TMEM63A (transmembrane protein 63A)
- TMLHE (trimethyllysine hydroxylase, epsilon)
- TOMM40 (translocase of outer mitochondrial membrane 40)
- TRBV7-6 (T cell receptor beta variable 7-6)
- VPS13C (vacuolar protein sorting 13 homolog C)
- ZDHHC20 (zDHHC palmitoyltransferase 20)

Lower abundance (97):
ACTR1B ACYP1 ADK ALPP AP1S1 ARHGAP35 ASF1A ATP6V1D AVEN BCL7A BRI3 CBR1 CCDC117 CCNB1 COG6 COPS3 COPS6 CSNK1E CSNK2B CUTA DDI2 DHX57 DNAJC13 DNAJC9 ECSIT
EIF3C ETV6 FARP2 FARSB FKBP14 FKBP5 FNTA GPR82 GSDMD HGH1 HGS HSD17B7 HSD17B8 HSD3B1 HUWE1 ITSN1 KIAA1143 LAMA2 LEO1 LGALSL LOC105369971 LTV1 MAT2B MED1 MFGE8
MIEN1 MTOR MTRF1 NELFE NIF3L1 NME1 NOA1 NRBP1 PHGDH PNO1 POLR2H POLR2L POMP PPP4R1 PREX1 PRIM2 PRKAR1A PTGR3 PTRH1 RAD23A RNF213 RNY3P2 RWDD3 SAAL1 SCAF8
SERPIND1 SKIC2 SLK SREK1 TECPR2 TFPT TMEM259 TNFRSF10A TRDN TSNAX TTC17 TTC19 TXLNA TXNDC9 TXNL1 UBE2Z UBFD1 UBXN1 VPS16 VPS52 XIAP ZNF24
